Ferroptosis drivers, FerrDb: gene and evidence
Organism: Homo sapiens

KBTBD7: Knockdown of KBTBD7 attenuates septic lung injury by inhibiting ferroptosis and improving mitochondrial dysfunction [KBTBD7 promotes FOXA1, FOXA1 inhibits SLC7A11, SLC7A11 inhibits Ferroptosis; validated; PMID 38652964]
FCN3: In this study, we revealed that FCN3 promoted ferroptosis within HCC by downregulating intracellular MUFA levels [FCN3 inhibits MUFA, MUFA inhibits Ferroptosis; validated; PMID 38698462]
AQP4: AQP4 inhibition promoted proliferation and cell cycle progression, repressed cell apoptosis, ferroptosis, and oxidative stress, and alleviated retinal injury in DR rats [AQP4 promotes Ferroptosis; validated; PMID 38735619]
CircAMN1: In contrast, transfection with pcDNA3.1 circAMN1 and an miR-205_R-1 inhibitor promoted ferroptosis [CircAMN1 promotes SLC39A8, SLC39A8 promotes Ferroptosis; validated; PMID 38671899]
HPGD: Inhibition of 15‐hydroxyprostaglandin dehydrogenase protects neurons from ferroptosis in ischemic stroke [HPGD inhibits GPX4, GPX4 inhibits Ferroptosis; validated; PMID 38188604]
EPS15-AS1: As shown in Figure 4D, overexpression of EPS15-AS1 led to ferroptosis in LIHC cells, whereas expression of EPS15 alleviated the ferroptosis induced by overexpression of EPS15-AS1 [EPS15-AS1 promotes Ferroptosis; validated; PMID 38230218]
NDUFS4: The elevation of DNA damage marker γ-H2AX, ACSL4, coupled with the reduction of the anti-ferroptosis proteins FTH1, SLC7A11 and the ferroptosis inhibitor GPX4, suggests that ferroptosis progression is hindered after NDUFS4 knockdown [NDUFS4 promotes Ferroptosis; validated; PMID 38796804]
NINJ1: NINJ1 knockdown significantly protected cancer cells against ferroptosis induced by xCT inhibitors but no other classes of ferroptosis-inducing compounds (FINs) [NINJ1 inhibits xCT, xCT inhibits Ferroptosis; validated; PMID 38464226] Conversely, NINJ1 overexpression reduced xCT levels and sensitized ferroptosis [NINJ1 inhibits GSH, GSH promotes GPX4, GPX4 inhibits Ferroptosis; validated; PMID 39424803]
IGF2BP1: IGF2BP1 Bolsters the Chondrocytes Ferroptosis of Osteoarthritis by Targeting m6A/MMP3 Axis [IGF2BP1 promotes MMP3, MMP3 promotes Ferroptosis; validated; PMID 38826510]
HDAC2: Conversely, the upregulation of HDAC2 can enhance STAT3 phosphorylation, thereby promoting podocyte ferroptosis [HDAC2 promotes STAT3, STAT3 promotes Ferroptosis; validated; PMID 38444939]
HNRNPL: HNRNPL facilitates ferroptosis in hepatocellular carcinoma cells by promoting S100A9 expression [HNRNPL promotes S100A9, S100A9 promotes Ferroptosis; validated; PMID 38368714]
HAND2-AS1: HAND2-AS1 Promotes Ferroptosis to Reverse Lenvatinib Resistance in Hepatocellular Carcinoma by TLR4/NOX2/DUOX2 Axis [HAND2-AS1 promotes TLR4, TLR4 promotes NOX2, NOX2 promotes DUOX2, DUOX2 promotes Ferroptosis; validated; PMID 38465433]
Circ_0008146: Circ_0008146 Contributed to Ferroptosis in Cerebral Infarction via Sponging miR-342-5p to Regulate ACSL4 [Circ_0008146 inhibits miR-342-5p, miR-342-5p inhibits ACSL4, ACSL4 promotes Ferroptosis; validated; PMID 39077373]
MIR491: MiR-491-5p Attenuates NSCLC Cell Proliferation, Metastasis and Reinforces Cell Ferroptosis by GPX4 [MIR491 inhibits GPX4, GPX4 inhibits Ferroptosis; validated; PMID 38438754]
IL13: Furthermore, we showed that IL-13 facilitates ferroptosis by upregulating of suppressor of cytokine signaling 1 (SOCS1) through analyzing immortalized airway epithelial cells, human airway organoids, and the ovalbumin (OVA)-challenged asthma model [IL-13 promotes SOCS1, SOCS1 inhibits SLC7A11, SLC7A11 inhibits Ferroptosis; validated; PMID 38484644]
NAT10: NAT10 inhibition decreases H/R-induced TECs injury and ferroptosis [NAT10 promotes Ferroptosis; validated; PMID 38312597]
MIR936: Low miR-936-mediated upregulation of Pim-3 drives sorafenib resistance in liver cancer through ferroptosis inhibition by activating the ANKRD18A/Src/NRF2 pathway [MIR936 inhibits Pim-3, Pim-3 inhibits Ferroptosis; validated; PMID 39507762]
CircCDYL: Knockdown of circCDYL weakened Ang II-aroused inhibition of viability, proliferation, and promotion of apoptosis, ferroptosis, and oxidative stress in VSMCs [CircCDYL promotes Ferroptosis; validated; PMID 38394688]
PRODH: Mechanistic studies show that ferroptosis is inhibited in tamoxifen-resistant cells and overexpression of PRODH restores the ferroptosis in tamoxifen-resistant cells [PRODH promotes Ferroptosis; validated; PMID 39457440]
UBE2L3: UBE2L3 activates benzene-induced autophagy-dependent ferroptosis pathways [UBE2L3 inhibits GPX4, GPX4 inhibits Ferroptosis; validated; PMID 39059346]
SNORD3A: Notably, the deficiency of Snord3a exhibits a mitigating effect on the stimulator of interferon genes (STING)‐associated ferroptosis phenotypes and the progression of tubular injury [SNORD3A promotes STING, STING promotes Ferroptosis; validated; PMID 38962954]
TREM1: Inhibition of TREM1 blocks HG-induced ferroptosis in microglia [TREM1 promotes Ferroptosis; validated; PMID 39461708]
DDX3X: Silencing DDX3X inhibits PRRSV-induced ferroptosis [DDX3X promotes Ferroptosis; validated; PMID 39155369]
MYC: c-Myc promotes ferroptosis by upregulating ACSL4 [MYC promotes ACSL4, ACSL4 promotes Ferroptosis; validated; PMID 39604370]
ERBB2: Oncogenic RTKs promote ferroptosis via c-Myc mediated upregulation of ACSL4 [ERBB2 promotes c-Myc, c-Myc promotes ACSL4, ACSL4 promotes Ferroptosis; validated; PMID 39604370]
